Set: PMC9630369-41598 2022 21891 MOESM1 ESM.xlsx-Table S2-Table S2 Candidate Up- And Down-Regulated Gene Expressions From These Four Independent Microarray Experiments Were Identified By Using CU-DREAM
Species: Homo sapiens
Database: Enrichr library Rummagene signatures
Study: PMC9630369
Set type: gene sets mined from supplementary tables of open-access papers
Resource: https://rummagene.com/

Labelled up (78):
SOCS2, SYNE1, ARRDC4, WASL, GSR, VPS4B, HEBP2, KATNIP, SYNM, MYL6, SLC38A2, RAB6C, PELI2, DPYD, NIN, TNFSF10, ZNF394, PTPRE, STAT1, DFFB, PPP1CB, TAP1, MAFB, PSTPIP2, GNPAT,
OSBPL11, VPS26C, UFD1, SLK, ATP2C1, RBBP6, FHIP2A, SERPINB1, ERMN, MID2, MAP2K1, LRR1, JAK2, RIT1, CKLF, HSPBAP1, GALC, HMGB2, MGAT4B, LRRFIP2, RAB27A, EXOC8, DOCK8, ZC3HAV1, PSMA1,
MTHFD2, ETFA, WSB1, TRIP12, LDHA, HK3, RAB6D, PTGER2, NFKB2, ST6GALNAC6, ZNF335, DNAJC1, NCOA7, TXN, CASP3, TOR1B, UBQLN2, ANXA1, DAPK1, DCP2, RAB6A, KATNA1, NRG1, RNF135, BNIP2,
KHDRBS1, PIK3CA, CSTA
